Disease: epidermal nevus
Species: Homo sapiens
Database: Alliance of Genome Resources disease annotations
Description: A skin disease characterized by localized epidermal thickening with hyperpigmentation that develops at or shortly after birth.
Identifier: DOID:0111162
Synonyms: epidermal naevus; nonepidermolytic keratinocytic nevus
Parent terms: is a skin disease; is a Nevus
Evidence codes: IAGP association of genotype and phenotype

Associated genes: implicated, IAGP (5):
- NEK9 (NIMA related kinase 9)
- NRAS (NRAS proto-oncogene, GTPase)
- PIK3CA (phosphatidylinositol-4,5-bisphosphate 3-kinase catalytic subunit alpha)
- HRAS (HRas proto-oncogene, GTPase)
- FGFR3 (fibroblast growth factor receptor 3)
